# Salicylic acid

Organism: Homo sapiens
Source: Harmonizome dataset HMDB Metabolites of Enzymes
Set type: metabolite
Association: protein-metabolite associations by manual literature curation
Measurement: association by literature curation

A monohydroxybenzoic acid that is benzoic acid with a hydroxy group at the ortho position. It is obtained from the bark of the white willow and wintergreen leaves. (Chemical Entities of Biological Interest Ontology, CHEBI_16914)

Genes (12):
ABCB1 AKR1C1 ASIC1 ASIC3 CYP2C9 PTGS1 PTGS2 SLC16A1 SLC22A11 SLC22A6 SLC22A7 SLCO2B1

Link: http://www.hmdb.ca/metabolites/HMDB01895
